Organism: Homo sapiens
Source: Harmonizome dataset CTD Gene-Chemical Interactions
Set type: chemical
Association: gene-chemical associations by manual literature curation
Measurement: association by literature curation

Genes (24):
- MAPK3 (mitogen-activated protein kinase 3)
- SELP (selectin P)
- NFE2L2 (NFE2 like bZIP transcription factor 2)
- PPARG (peroxisome proliferator activated receptor gamma)
- IL1B (interleukin 1 beta)
- SOCS2 (suppressor of cytokine signaling 2)
- HMOX1 (heme oxygenase 1)
- NOS2 (nitric oxide synthase 2)
- PDGFRB (platelet derived growth factor receptor beta)
- PTGS2 (prostaglandin-endoperoxide synthase 2)
- ICAM1 (intercellular adhesion molecule 1)
- RELA (RELA proto-oncogene, NF-kB subunit)
- MAPK1 (mitogen-activated protein kinase 1)
- CXCL2 (C-X-C motif chemokine ligand 2)
- TNF (tumor necrosis factor)
- CXCL8 (C-X-C motif chemokine ligand 8)
- PDGFB (platelet derived growth factor subunit B)
- NFKBIA (NFKB inhibitor alpha)
- ALOX5 (arachidonate 5-lipoxygenase)
- BAX (BCL2 associated X, apoptosis regulator)
- PTAFR (platelet activating factor receptor)
- IL4 (interleukin 4)
- FPR2 (formyl peptide receptor 2)
- BCL2 (BCL2 apoptosis regulator)

Gene list: lipoxin A4
A C20 hydroxy fatty acid having (5S)-, (6R)- and (15S)-hydroxy groups as well as (7E)- (9E)-, (11Z)- and (13E)-double bonds. (Chemical Entities of Biological Interest Ontology, CHEBI_6498)
Link: http://ctdbase.org/detail.go?type=chem&acc=C040527
